ZIC1 (Zic family zinc finger 1)
Homo sapiens, ChEA3 tissue library, upper GI

Content: genes co-expressed with the factor in samples of this tissue

Co-expressed genes (300):
OR10A5, RPL30P5, CYCSP52, CTB-47B11.1, VPS26BP1, TAF7L, HMGB1P9, SFRP2, RP11-3B12.4, SP5, CORIN, RPL39P28, ZNF878, BORCS8-MEF2B, TRIM68, LRRC73, KIAA1755, RP11-347J14.4, RPL21P4, AC005363.9, TAF13, NACAP8, KCNE5, B3GALNT1P1, KCTD8,
AC008155.1, KRABD5, PRRT3, OVCH2, ZBED3, RPLP2P1, ANAPC1P1, RAP1B, RPL5P28, SHISA6, IGF2, RP11-307N16.6, TWIST1, TSLIG2, NTRK3, SLC7A3, PTPN9, RBM46, GPIHBP1, GSTZ1, GSTT1, CCER2, WNT11, POM121L1P, EGFL6,
IFTAP, MIER2, ATF7IP2, ZC3H7A, ZNF701, SNHG33, RUNX1, ZNF34, ZCCHC18, DLG4, PCDHB11, ZNF684, PDGFD, RP11-445P17.5, PARK7, MTERF4, CYP2J2, PRRG1, TEX13C, ATPAF2, TFR2, R3HDM2P2, PFDN4, AZIN2, ANKRD65,
CT55, RP11-291L22.9, NUDT16L2P, RERG, RPL35AP26, RAB40A, HOXB13, FOXD1, SCCPDH, ABCD2, RPS9P1, MARCHF5, C16orf95, SH3KBP1, TST, GNG10, TAC4, FZD7, RNF183, CBARP, COL21A1, RP11-574E24.3, BCL2L2, FBXW9, FOXJ1,
HSD17B13, ADAMTS10, WASHC3, OR7E59P, LL22NC03-80A10.6, FAM180A, SPRY1, AD000091.3, RABL2A, ZNF571, ACMSD, SLC17A5, RWDD4, BGN, OR7E12P, RP11-558O12.1, OSGEPL1, NCAN, RHEX, KCNMB4, ZNF252P, TBC1D32, AVEN, TMT1B, ZNF32,
RP11-288H12.3, GLIS1, RP11-490K7.1, CCNB3P1, AC159540.14, NGFR, ZNF503, NBPF3, SULF1, NUPR1, NTNG2, ARL11, MYPOP, RP11-134K1.2, POU6F2, MAPK15, ABHD15, PSG5, OPRD1, ARHGAP6, MTMR2, P2RX7, TMEM132B, RP5-966M1.6, AC019109.1,
HSBP1L1, RP11-177B4.1, RNF217, INTS12, ATAD1, RP11-208P4.1, SLC19A1, POTEH, HAPLN1, TPGS2, HOXA3, CLCN2, ZNF780B, ANKRD20A3P, POLK, RBFOX2, STEAP4, CYP3A7-CYP3A51P, PLA2G5, BABAM2, RP11-64C12.3, SERPINI2, PWP1, TBC1D12, TBX2,
CARD14, CIRSR, PDP1, AKTIP, RP11-1042B17.1, HMCN2, DOK5, RP11-193E15.4, PUS3, ZFP91-CNTF, GRID1, SH2D6, MGAT2, RNF141, ATG7, NARF, CCDC102A, MARCKSL1P2, RIMS2, CDH13, GPRASP3, MUSTN1, IL40, SULT1C4, AC092933.3,
FTLP6, AC093107.7, RP11-123K3.4, LDLRAD3, UBXN1, ZBTB3, CAPN12, PAIP2, TMF1, MRPS18A, FABP3, MED17, PERM1, PLA2G10, CDV3P1, SUB1, WBP11, NFIX, OR7E162P, RPL24P2, RITA1, FBXL2, RP11-244E17.1, AC073065.3, CFAP276,
TRIL, DNASE1L3, NPC1L1, PRICKLE1, GNG11, POP5, GRM1, SYF2, PZP2P, PAQR8, TMSB4XP4, FOXL1, ZNF391, PSMB10, COMMD5, MACO1, GFOD3P, DNAAF10, ATP2A1, DCAKD, FAM227A, PIPSL, SWAP70, NAGK, LBHD1,
DNAH14, PIGN, NREP, SF3B6, RPL41P2, QRICH2, ZNF583, PTH1R, RPL10P1, WNT16, MUCL1, CDCA4, RP11-397G17.1, PRICKLE2, CTSW, C16orf46, HLA-V, CH507-9B2.1, CEACAM19, LINC00431, RBL2, KRT8P12, ZNF792, CTC-451P13.1, SPOPL,
ODF2, KCNK17, MRPS11, CDC42EP2, SPOCD1, RP4-803A2.2, ANKRD62P1, CAVIN2, TTC32, SIGLEC5, CR2, RP11-574K11.31, RFTN2, BORCS8, GRIP1, H2BC15, ABHD14A-ACY1, ERI3, ORAI3, MYOM3, RP11-361M4.1, RP11-330M2.4, LEMD1, SLC25A53, NHLH1
